# cellular response to triglyceride

Organism: Canis lupus familiaris
Source: Gene Ontology annotations
Aspect: biological process
Evidence codes: IEA electronic annotation

Any process that results in a change in state or activity of a cell (in terms of movement, secretion, enzyme production, gene expression, etc.) as a result of a triglyceride stimulus.

Genes annotated directly (1):
- GPLD1 (glycosylphosphatidylinositol specific phospholipase D1): involved in, IEA

Identifier: GO:0071401
Synonyms: cellular response to triacylglyceride; cellular response to triacylglycerol
Parent terms: is a response to triglyceride; is a cellular response to lipid; is a cellular response to oxygen-containing compound
